Organism: Homo sapiens
Source: Harmonizome dataset DISEASES Text-mining Gene-Disease Association Evidence Scores
Set type: disease
Association: gene-disease associations from automated text-mining of biomedical literature
Measurement: association by text-mining

Genes (74):
- MEFV (MEFV innate immunity regulator, pyrin)
- LYZ (lysozyme)
- MVK (mevalonate kinase)
- SAA1 (serum amyloid A1)
- PSTPIP1 (proline-serine-threonine phosphatase interacting protein 1)
- SAA2 (serum amyloid A2)
- NLRP3 (NLR family pyrin domain containing 3)
- TNFRSF1A (TNF receptor superfamily member 1A)
- IL1RN (interleukin 1 receptor antagonist)
- CARD17P (caspase recruitment domain family member 17, pseudogene)
- CRP (C-reactive protein)
- ZNF205 (zinc finger protein 205)
- BBOX1 (gamma-butyrobetaine hydroxylase 1)
- C5AR1 (complement C5a receptor 1)
- IL1B (interleukin 1 beta)
- ZNF200 (zinc finger protein 200)
- ZNF213 (zinc finger protein 213)
- TRIM5 (tripartite motif containing 5)
- TRIM27 (tripartite motif containing 27)
- NOD2 (nucleotide binding oligomerization domain containing 2)
- PYCARD (PYD and CARD domain containing)
- TNFRSF1B (TNF receptor superfamily member 1B)
- NLRP12 (NLR family pyrin domain containing 12)
- TNF (tumor necrosis factor)
- PNN (pinin, desmosome associated protein)
- KLRC4 (killer cell lectin like receptor C4)
- TRIM21 (tripartite motif containing 21)
- PGP (phosphoglycolate phosphatase)
- ALB (albumin)
- APCS (amyloid P component, serum)
- NLRC4 (NLR family CARD domain containing 4)
- S100A12 (S100 calcium binding protein A12)
- MID1 (midline 1)
- MICA (MHC class I polypeptide-related sequence A)
- IL6 (interleukin 6)
- PDE1B (phosphodiesterase 1B)
- RPL32 (ribosomal protein L32)
- CD79A (CD79a molecule)
- B2M (beta-2-microglobulin)
- CARD14 (caspase recruitment domain family member 14)
- SIVA1 (SIVA1 apoptosis inducing factor)
- ENPP3 (ectonucleotide pyrophosphatase/phosphodiesterase 3)
- KLRC3 (killer cell lectin like receptor C3)
- TTR (transthyretin)
- ABCB1 (ATP binding cassette subfamily B member 1)
- NLRP2 (NLR family pyrin domain containing 2)
- PSMB8 (proteasome 20S subunit beta 8)
- TRIP10 (thyroid hormone receptor interactor 10)
- MFF (mitochondrial fission factor)
- RER1 (retention in endoplasmic reticulum sorting receptor 1)
- HAGH (hydroxyacylglutathione hydrolase)
- IFNA1 (interferon alpha 1)
- C5AR2 (complement C5a receptor 2)
- TNFAIP6 (TNF alpha induced protein 6)
- TPT1 (tumor protein, translationally-controlled 1)
- DBH (dopamine beta-hydroxylase)
- PON1 (paraoxonase 1)
- ABCC6 (ATP binding cassette subfamily C member 6)
- TLR2 (toll like receptor 2)
- P2RX2 (purinergic receptor P2X 2)
- FAP (fibroblast activation protein alpha)
- KLRC2 (killer cell lectin like receptor C2)
- TLR4 (toll like receptor 4)
- MAZ (MYC associated zinc finger protein)
- CXCL6 (C-X-C motif chemokine ligand 6)
- IL10 (interleukin 10)
- CXCL8 (C-X-C motif chemokine ligand 8)
- FTL (ferritin light chain)
- FTH1 (ferritin heavy chain 1)
- APAF1 (apoptotic peptidase activating factor 1)
- TXNDC9 (thioredoxin domain containing 9)
- HP (haptoglobin)
- HPR (haptoglobin-related protein)
- IL2RA (interleukin 2 receptor subunit alpha)

Set: familial mediterranean fever
A hypersensitivity reaction type II disease characterized by recurrent episodes of fever and acute inflammation of the membranes lining the abdomen, joints and lungs; caused by mutations in the MEFV gene, which encodes the protein pyrin. (Human Disease Ontology, DOID_2987)
